Disease: spastic tetraplegia, thin corpus callosum, and progressive microcephaly
Species: Xenopus tropicalis
Database: Alliance of Genome Resources disease annotations
Description: An autosomal recessive intellectual developmental disorder characterized by neonatal or infantile onset of spastic tetraplegia, thin corpus callosum, progressive microcephaly, and severely impaired global development that has material basis in homozygous or compound heterozygous mutation in the SLC1A4 gene on chromosome 2p14.
Identifier: DOID:0070537
Synonyms: SLC1A4-related condition; SPASTIC TETRAPLEGIA-THIN CORPUS CALLOSUM-PROGRESSIVE POSTNATAL MICROCEPHALY SYNDROME; SPATCCM
Parent terms: is a autosomal recessive intellectual developmental disorder; is a microcephaly; is a hereditary spastic paraplegia; is a Agenesis of Corpus Callosum
Evidence codes: IEA electronic annotation

Associated genes (1):
- slc1a4 (solute carrier family 1 (glutamate/neutral amino acid transporter), member 4): implicated via orthology, IEA based on SLC1A4 (Hsa), Slc1a4 (Mmu)
